Organism: Mus musculus
Source: Mouse Genome Informatics, Mammalian Phenotype annotations of single-gene genotypes

Genes whose perturbation gives this phenotype (1):
- Gata5 (GATA binding protein 5): Gata5<tm1Eno>/Gata5<tm1Eno> PMID:10866681

Phenotype: female preputial gland hypoplasia
decrease in the number of normal cells in normal arrangement in the female preputial gland, typically resulting in decreased size
Identifier: MP:0013313
Synonyms: clitoral gland hypoplasia; hypoplastic clitoral gland; hypoplastic clitoral glands; hypoplastic female preputial gland; hypoplastic female preputial glands
Parent terms: is a abnormal female preputial gland morphology; is a sebaceous gland hypoplasia
